Organism: Homo sapiens
Source: Rat Genome Database disease ontology annotations
Evidence codes: IAGP association of genotype and phenotype

Genes annotated directly (1):
- ATL3 (atlastin GTPase 3): IAGP from OMIM; IAGP from ClinVar PMID:17576681; IAGP from ClinVar PMID:25741868; 1 more

Disease: hereditary sensory neuropathy type 1F
A hereditary sensory and autonomic neuropathy type 1 characterized by distal sensory impairment that appears during the second or third decade of life, resulting in painless ulceration of the feet with poor healing, which can progress to osteomyelitis, bone destruction, and amputation that has material basis in heterozygous mutation in the ATL3 gene on chromosome 11q13.
Identifier: DOID:0070154
Synonyms: hereditary sensory neuropathy type IF; HSN 1F; HSN1F; HSN IF
Parent terms: is a hereditary sensory and autonomic neuropathy type 1
